# Opcs, Brain

Organism: Mus musculus
Source: singleCellBase
Tissue: Brain

Markers, PMID 31768071 (2):
Olig2, Pdgfra

Markers, PMID 31932797 (2):
Pdgfra, Vcan

Markers, PMID 32130906 (1):
- Olig1 (oligodendrocyte transcription factor 1)

Markers, PMID 32650816 (1):
Pdgfra

Papers: Stalled developmental programs at the root of pediatric brain tumors | Human and Mouse single-nucleus transcriptomics reveal TREM2-dependent and TREM2-independent cellular responses in Alzheimer disease | Single-Cell Analysis of Foxp1-Driven Mechanisms Essential for Striatal Development | DISC:a highly scalable and accurate inference of gene expression and structure for single-cell transcriptomes using semi-supervised deep learning
